Sick Headaches
Homo sapiens, DisGeNET, all sources

UMLS: C0700438
Class: Disease or Syndrome

Score 0.3 or more (9):
CALCA, ESR1, HTR2A, LRP1, TGFBR2, FHL5, PRDM16, TRPM8, SUGCT
